# Fanconi renotubular syndrome 3

Organism: Homo sapiens
Source: GenCC gene-disease validity submissions

Genes (1):
- EHHADH (enoyl-CoA hydratase and 3-hydroxyacyl CoA dehydrogenase): limited (autosomal dominant, Ambry Genetics); limited (autosomal dominant, ClinGen) PMID:24401050 PMID:27160910; limited (autosomal dominant, Labcorp Genetics (formerly Invitae)) PMID:24401050 PMID:27160910; strong (autosomal dominant, PanelApp Australia) PMID:24401050 PMID:35738466

Identifier: MONDO:0014275
